primary ovarian follicle growth
Rattus norvegicus, Gene Ontology annotations

Increase in size of primary follicles including oocyte growth and granulosa and/or theca cell proliferation until more than one layer of granulosa cells is present (preantral follicle).

Identifier: GO:0001545
Parent terms: is a ovulation cycle process; is a developmental growth; part of ovarian follicle development
Aspect: biological process
Evidence codes: ISO sequence orthology; ISS sequence or structural similarity

Genes annotated directly (3):
- Fshr (follicle stimulating hormone receptor): acts upstream of or within, ISO
- Nr5a2 (nuclear receptor subfamily 5, group A, member 2): involved in, ISS; ISO
- Sohlh2 (spermatogenesis and oogenesis specific basic helix-loop-helix 2): acts upstream of or within, ISO
